Organism: Caenorhabditis elegans
Source: Gene Ontology annotations
Aspect: molecular function
Evidence codes: IBA biological aspect of ancestor; IEA electronic annotation; ISS sequence or structural similarity

Genes annotated directly (7):
- aco-1 (Cytoplasmic aconitate hydratase): enables, IBA
- aco-2 (putative aconitate hydratase, mitochondrial): enables, IEA; IBA
- dph-1 (2-(3-amino-3-carboxypropyl)histidine synthase subunit 1): enables, ISS
- dph-2 (2-(3-amino-3-carboxypropyl)histidine synthase subunit 2): enables, ISS
- nfu-1 (NFU1 iron-sulfur cluster scaffold homolog, mitochondrial): enables, IBA
- sdhb-1 (Succinate dehydrogenase): enables, ISS
- Y54G11A.9 (Core domain-containing protein): enables, IBA

Genes annotated directly: enables, IEA (12):
F25B5.5, F49H6.5, lias-1, moc-5, nduf-7, ndus-8, nubp-1, nuo-1, rtel-1, Y32H12A.6, Y92H12BL.1, Y92H12BL.4

GO term: 4 iron, 4 sulfur cluster binding
Binding to a 4 iron, 4 sulfur (4Fe-4S) cluster; this cluster consists of four iron atoms, with the inorganic sulfur atoms found between the irons and acting as bridging ligands.
Identifier: GO:0051539
Synonyms: 4 Fe 4 S cluster binding; 4 iron, 4 sulphur cluster binding; 4Fe-4S cluster binding; iron-sulfur cluster 4Fe-4S binding; iron-sulphur cluster 4Fe-4S binding; tetrairon tetrasulfide cluster binding
Parent terms: is a iron-sulfur cluster binding
